Organism: Macaca mulatta
Source: Gene Ontology annotations
Aspect: molecular function
Evidence codes: IBA biological aspect of ancestor; IEA electronic annotation

Genes annotated directly (3):
- GNRHR2: enables, IBA
- GNRHR: enables, IBA; IEA
- GPR173 (G protein-coupled receptor 173): enables, IBA

GO term: gonadotropin-releasing hormone receptor activity
Combining with gonadotropin-releasing hormone to initiate a change in cell activity. Gonadotropin-releasing hormone (GnRH) is a peptide hormone responsible for the release of follicle-stimulating hormone (FSH) and luteinizing hormone (LH) from the anterior pituitary. GnRH is synthesized and released by the hypothalamus.
Identifier: GO:0004968
Synonyms: GnRH receptor activity; gonadotrophin-releasing hormone receptor activity
Parent terms: is a G protein-coupled receptor activity; is a protein-hormone receptor activity
